# interleukin-23-mediated signaling pathway

Organism: Canis lupus familiaris
Source: Gene Ontology annotations
Aspect: biological process
Evidence codes: IEA electronic annotation

The series of molecular signals initiated by interleukin-23 binding to its receptor on the surface of a target cell, and ending with the regulation of a downstream cellular process, e.g. transcription.

Genes annotated directly: involved in, IEA (6):
IL12B IL12RB1 IL23A IL23R JAK2 STAT3

Identifier: GO:0038155
Synonyms: IL-23-mediated signaling pathway; interleukin-23-mediated signalling pathway
Parent terms: is a cytokine-mediated signaling pathway
